Gene list: CD4+ T cell:Undefined
Species: Homo sapiens
Database: Enrichr library CellMarker Augmented 2021
Set type: marker genes of a cell type
Resource: http://biocc.hrbmu.edu.cn/CellMarker/

Genes (22):
TNFRSF9 PTPRC SELL CD5 CD3D CD40LG IL2RA SELP CD27 IL7R CD69 CD4 BTLA SELE CD7 CD3E CD2 CD28 PDCD1 CD3G TNFRSF4 CTLA4
